Transcription factor: CDC5L (cell division cycle 5 like)
Species: Homo sapiens
Database: ChEA3 tissue library, innate immunity
Content: genes co-expressed with the factor in samples of this tissue

Co-expressed genes (299):
ZNF81, G2E3, WDCP, CNTRL, PMS2P11, IGHJ3P, USP28, TUBB8P1, RPL7P21, RP11-241F15.3, RP11-321E2.2, RIMKLBP1, NT5C1B, RP11-1036F1.1, CES1P2, PHB1P15, RFPL2, PTP4A1P3, PRY2, PRY, RP11-347H15.3, TRBVA, RP4-758J24.4, GNAT3, GS1-388B5.6,
RP11-655M14.14, RP11-98L12.2, OR7E21P, AC091813.2, MYCLP2, BUB1P1, RP11-627D16.2, ASIC5, RFPL4AP6, ADAM18, DYNLL1P4, AL008723.1, AC000041.10, TRBJ2-6, BANF1P3, ATP5MC1P3, RP11-730B22.1, IGHV2-70, SPDYE18, EMSY, PCDHGB1, TUBA4B, OR4F13P, RP11-52I18.1, RP11-577H5.1,
IGKV2-29, RP11-432M8.2, AC004980.8, LEO1, RP11-432M8.5, H2BC19P, PHB1P6, IDSP1, LCN8, RP11-181C21.4, RIF1, PALM2AKAP2, DUX4L17, SLC22A14, RP11-277P12.6, ADAM5, AP003068.18, LRRC18, DUX4L26, AC009413.2, TRMT61B, PLEKHG7, RP11-254B13.4, FAM182B, AC002310.11,
RPL21P120, OXR1, PEBP1P3, FAM209B, FAM185A, FANCD2P2, LINC00431, XPO5, DNM1P51, WNT16, TUBGCP4, ARL17A, RP11-989E6.11, PLG, THADA, TPI1P2, ZNF831, CNTNAP5, TRBJ2-2P, NAE1, RP11-274B21.1, IGKV3D-20, RP11-428G5.7, NKIRAS1, SF3A3,
ZNF491, RP11-2J18.1, AQP11, RP3-337H4.6, SLC22A2, BHMT, RP11-1277A3.2, RIPOR2, RP11-805L22.2, UBE3B, RPL7L1P10, MYO9A, TRNT1, C1orf87, CTD-2623N2.3, FIGNL1, P2RX6, DDN, LNX2, CFAP52, FCRL3, LRRC37A9P, ZKSCAN7, ZNF614, CPHL1P,
ZNF548, CARF, ZCCHC9, UMODL1, SAXO2, CTD-2545M3.6, PDS5A, ELMOD2, ENSAP2, DGKG, WRN, FAM209A, CEP295, AGMO, AOPEP, RP11-809N15.3, TRIM17, CSNK1A1P1, PIDD1, RP11-274B21.13, CTD-2331H12.8, LRRC37A17P, RPL9P25, BCRP2, BMS1P4,
IGKV3-20, SYCP2, ASS1P1, GNB5, ZNF619, SLC10A1, CH17-264B6.4, FNBP1P1, LINC01347, MTND5P2, SLC25A32, GLE1, RP11-460N11.2, SAMD7, LIPC, HOATZ, MTREX, ELP4, AACS, FERP1, SSX7, HHIP, TBPL1, CDH9, SMCHD1,
PHF20L1, AQR, RP11-446E24.4, RERG, ANGPT2, ZNF876P, BLM, WNT9A, MCPH1, ACAD11, HMG20A, UTP25, RP11-762H8.2, TTPA, IGHVII-28-2, TRBJ2-7, RFPL3S, EEF1AKMT1, FBXO16, ARL14EP, PCDHGA1, MICU3, DKC1, SP140, ZNF106,
MND1, MANEA, CFTR, NEMF, RP11-188C12.2, LRRC77P, NPB, PRKX, SMC6, IGKV2D-29, SPATA2P1, CTF1, RFWD3, VIRMA, KRR1, IGKJ2, ASCC3, AP1M2, FAM20B, FAM135A, RP11-507M3.1, TAF1L, GGNBP1, EPHX2, AC006335.11,
AC010287.1, TMPRSS12, RP11-313P13.4, TRHDE, CCN6, RNGTT, NEK1, TNFSF11, PRPF40A, TMF1, ABCE1, TMPRSS3, PIGY, THOC2, EVPL, INCENP, RADIL, FAM114A2, RP13-198D9.4, LUZP1, ANKRD17, LINC00933, XRN2, TDG, ZSCAN31,
ZNF180, NAA35, HEATR1, CEBPZ, GSTCD, WAPL, P2RX5-TAX1BP3, NOX5, BAZ1B, TARS1, N4BP2L2, ZHX1, CASP8AP2, RP4-612C19.2, TPR, CASP8, RTL10, AP1AR, RAB3GAP2, ARHGEF3, BPIFB1, NELFCD, AC074019.2, NOL8, CLMB,
CFAP206, BCLAF1, NUP205, IARS1, ADPRM, PRELID3B, PRMT9, BCL7A, EPRS1, SEPTIN6, CENPK, EEA1, L3HYPDH, TASOR, HERC2P3, OR8B2, USP48, CDH12P2, USP16, RP1-130L23.1, DCP2, PIGHP1, SCAF11, OXNAD1
